Organism: Homo sapiens
Source: Enrichr library DisGeNET
Set type: genes associated with a disease
Resource: https://www.disgenet.org

Genes (49):
- KCNAB2 (potassium voltage-gated channel subfamily A regulatory beta subunit 2)
- GTF2I (general transcription factor IIi)
- DNM1L (dynamin 1L)
- ANKRD11 (ankyrin repeat domain 11)
- ABCC8 (ATP binding cassette subfamily C member 8)
- ELN (elastin)
- TUBGCP4 (tubulin gamma complex component 4)
- NOTCH2 (notch receptor 2)
- RFC2 (replication factor C subunit 2)
- POC1A (POC1 centriolar protein A)
- PORCN (porcupine O-acyltransferase)
- CHAMP1 (chromosome alignment maintaining phosphoprotein 1)
- TBL2 (transducin beta like 2)
- OBSL1 (obscurin like cytoskeletal adaptor 1)
- MEIS2 (Meis homeobox 2)
- SYNGAP1 (synaptic Ras GTPase activating protein 1)
- CRKL (CRK like proto-oncogene, adaptor protein)
- FLNA (filamin A)
- CLIP2 (CAP-Gly domain containing linker protein 2)
- CCDC8 (coiled-coil domain containing 8 subunit of 3M complex)
- MAP3K7 (mitogen-activated protein kinase kinase kinase 7)
- ZNF148 (zinc finger protein 148)
- NSD1 (nuclear receptor binding SET domain protein 1)
- ACTB (actin beta)
- CAMTA1 (calmodulin binding transcription activator 1)
- AP4E1 (adaptor related protein complex 4 subunit epsilon 1)
- PRDM16 (PR/SET domain 16)
- CDH11 (cadherin 11)
- MAN1B1 (mannosidase alpha class 1B member 1)
- FGF3 (fibroblast growth factor 3)
- CUL7 (cullin 7)
- PDGFRB (platelet derived growth factor receptor beta)
- SETBP1 (SET binding protein 1)
- BCR (BCR activator of RhoGEF and GTPase)
- TUBGCP6 (tubulin gamma complex component 6)
- GABRD (gamma-aminobutyric acid type A receptor subunit delta)
- MAPK1 (mitogen-activated protein kinase 1)
- LIMK1 (LIM domain kinase 1)
- PLK4 (polo like kinase 4)
- ACTG1 (actin gamma 1)
- SETD2 (SET domain containing 2, histone lysine methyltransferase)
- SHANK3 (SH3 and multiple ankyrin repeat domains 3)
- POGZ (pogo transposable element derived with ZNF domain)
- HRAS (HRas proto-oncogene, GTPase)
- BAZ1B (bromodomain adjacent to zinc finger domain 1B)
- GTF2IRD1 (GTF2I repeat domain containing 1)
- RERE (arginine-glutamic acid dipeptide repeats)
- SKI (SKI proto-oncogene)
- CHRNG (cholinergic receptor nicotinic gamma subunit)

Set: Pointed chin
